Organism: Homo sapiens
Source: ChEA3 tissue library, endocrine glands
Content: genes co-expressed with the factor in samples of this tissue

Co-expressed genes (300):
SHCBP1, KIF18B, MCM4, CEP55, TPX2, MKI67, MYBL2, ZIC2, SKA3, NCAPH, GBX2, SLC7A5, NCEH1, RACGAP1, KIF11, NKX2-5, MGAT5B, SACK1D, NYX, ABCA12, ECT2, KRT81, KIFC1, SMC4, RGS20,
ANKRD33B, ARHGAP11A, UHRF1, ANLN, BCO1, PAX2, IRAK1, SLC17A3, CDKN2A, FOXM1, MTFR2, LY6K, NCAPD2, KIF14, RP11-564D11.3, DHFR, WWTR1, CDCA8, H2AX, KPNB1, FEN1, SRPK1, INCENP, TAS2R2, CENPF,
ZNF488, HNF1B, RHBDL3, WNT10B, RP11-381E24.1, ZWINT, CCNA2, AC125634.1, FANCI, NOLC1, MCM2, DNMT1, ELFN2, TFDP1, LMNB2, RAD54B, PRKDC, FOSL1, RRAS2, TCF19, CNN2P1, B4GALNT1, PKN3, SAPCD2, NCAPG,
PARP1P1, ESPL1, BTBD16, AC013444.1, POP1, CATSPERQ, NIBAN1, CDCA5, MYBL1, RP11-356M20.1, CTB-60B18.15, CDCA2, TUBA1C, RAD51AP1, SERTAD4, ERCC6L, GALNT14, PAICS, COTL1, ACTL8, CH507-236L23.2, CH507-338C24.2, DDX21, PABPC1, HAVCR1,
MSANTD3, CIP2A, JPT2, HSPA8, PLEC, B3GALT5, RP11-805F19.4, TFAP2A, PLK4, TACC3, CH17-296N19.1, ASPM, MCMBP, TSR1, CSE1L, KIF4A, LBR, CHAF1A, FLNA, ALPK2, ILF2, HSP90AA1, TM4SF18, LRRN4, NPM1,
TYMS, CDCA4, E2F8, SNX18P7, TOP2A, IPO9, GPR45, TMPO, PLK2, WNT7B, UBASH3B, NUP188, RP4-576H24.4, HJURP, ENO1, SPAG5, GINS1, SLCO1B1, PSMD11, FJX1, FAM81A, EXO1, MYH16, ADAMTS3, KIRREL1,
PHF19, PTDSS1, POLR3G, TTK, CDC45, TOMM40, IQGAP3, HKDC1, KIF2C, RP13-644M16.5, CGB8, AURKA, UCK2, RP5-903E17.2, NSD2, KIF23, RP11-989E6.13, AC243687.1, SLBP, SLCO1B3, CNIH2, TM4SF19-DYNLT2B, S1PR5, YBX1, MYC,
URB2, TNFRSF11A, PCNA, GOLGA8UP, SLC7A1, TRNP1, ALYREF, TGS1, NUDCD1, PLK1, IARS1, CES1P2, NCAPG2, RFLNB, MCM3, KIF20A, USP1, PKM, ARSL, ASAP1, INTS8, GNRHR2P1, NRAS, LFNG, MCM6,
CDCA7, CENPM, DDX39A, RAD54L, RP11-49I11.2, MCM10, DNA2, CALB2, MTHFD2, FIGN, TUBB, IKBIP, RP11-1166P10.1, TUBA1B, MELK, POLA1, IPO5, PRR11, RP11-49I11.3, HEATR1, NEK6, SET, POLQ, CHST3, PDSS1,
ARL4C, CPNE7, CAD, TIMELESS, GGH, ERCC2, IPO4, TERF1, CDC6, RP11-125H8.1, NXPH2, SLCO1B7, HSP90AB1, TMPOP2, MTDH, FIGNL1, ZIC5, KCNMA1, TICRR, PRC1, RP11-697E2.6, TEX15, KIF15, S100A2, NOL11,
PTPN14, DNAAF5, TOPBP1, ABCF2, TFAM, POLD1, PKHD1, DEPDC1, HASPIN, CIMIP2C, SLC1A5, LMNB1, KIF20B, CDC25C, TINAG, PDCD11, HDGF, TOR4A, CHORDC1, C18orf54, ATAD2, E2F1, EXT1, RRS1, AC016292.3,
IL31RA, GUCA1C, FLG, OR1F1, DDX18, BOP1, PTBP1, H2AC3P, SSR3, TPT1P5, FOXF2, EIF3B, ZNF695, DEPDC1B, RP11-545J16.1, ROPN1L, UGT2B7, DTL, DIAPH3, ADAM11, METAP1, PPP2R3A, BTG4, ANP32E, AC114776.1

Transcription factor: ALX4 (ALX homeobox 4)
